Disease: reflex epilepsy
Species: Rattus norvegicus
Database: Alliance of Genome Resources disease annotations
Description: A variable age at onset electroclinical syndrome that is consistently induced by identifiable and objective-specific triggers, which may be an afferent stimulus or by the patient's own activity.
Identifier: DOID:2548
Synonyms: AGS; cursive epilepsy; Cursive Reflex Epilepsy (Running); Decision Making Reflex Epilepsy; eating-induced epilepsies; Eating Induced Epilepsy
Parent terms: is a variable age at onset electroclinical syndrome
Evidence codes: IDA direct assay; IEP expression pattern; IMP mutant phenotype

Associated genes (4):
- Abat (4-aminobutyrate aminotransferase): implicated, IDA PMID:9706369
- Abcb1a (ATP binding cassette subfamily B member 1A): marker, IEP PMID:12423380
- Kcnj10 (potassium inwardly-rectifying channel, subfamily J, member 10): marker, IEP PMID:30813600
- Trpv1 (transient receptor potential cation channel, subfamily V, member 1): implicated, IMP PMID:29105300
